GO term: cardiac muscle cell development
Species: Sus scrofa
Database: Gene Ontology annotations
Description: The process whose specific outcome is the progression of a cardiac muscle cell over time, from its formation to the mature state.
Identifier: GO:0055013
Synonyms: cardiac muscle fiber development; cardiac muscle fibre development; cardiomyocyte cell development; heart muscle cell development
Parent terms: is a striated muscle cell development; is a cardiac cell development; part of cardiac muscle cell differentiation
Child terms with annotated genes: cardiac myofibril assembly (8); atrial cardiac muscle cell development (1); ventricular cardiac muscle cell development (4); cardiac pacemaker cell development (5)
Aspect: biological process
Evidence codes: IBA biological aspect of ancestor; IEA electronic annotation

Genes annotated directly (5):
- LRRC10 (leucine rich repeat containing 10): involved in, IBA
- ASB2 (ankyrin repeat and SOCS box containing 2): involved in, IEA
- ALPK2 (alpha kinase 2): involved in, IEA
- PRICKLE1 (prickle planar cell polarity protein 1): involved in, IEA
- ALPK3 (alpha kinase 3): involved in, IBA

Further genes annotated to more specific terms (16):
- BMP10 (bone morphogenetic protein 10)
- CSRP3 (cysteine and glycine rich protein 3)
- HEY2 (hes related family bHLH transcription factor with YRPW motif 2)
- ISL1 (ISL LIM homeobox 1)
- MAML1 (mastermind like transcriptional coactivator 1)
- MYLK3 (myosin light chain kinase 3)
- NEB (nebulin)
- NEBL (nebulette)
- NKX2-6 (NK2 homeobox 6)
- NRAP (nebulin related anchoring protein)
- PDGFRA (platelet derived growth factor receptor alpha)
- PDGFRB (platelet derived growth factor receptor beta)
- PROX1 (prospero homeobox 1)
- SHOX2 (SHOX homeobox 2)
- TBX18 (T-box transcription factor 18)
- TBX5 (T-box transcription factor 5)
